GO term: MKS complex
Species: Mus musculus
Database: Gene Ontology annotations
Description: A protein complex that is located at the ciliary transition zone and consists of several proteins some of which are membrane bound. Acts as an organiser of transition zone inner structure, specifically the Y-shaped links, in conjunction with the NPHP complex. The MKS complex also acts as part of the selective barrier that prevents diffusion of proteins between the ciliary cytoplasm and cellular cytoplasm as well as between the ciliary membrane and plasma membrane.
Identifier: GO:0036038
Synonyms: MKS module
Parent terms: is a protein-containing complex; part of ciliary transition zone
Aspect: cellular component
Evidence codes: IBA biological aspect of ancestor; IDA direct assay; IEA electronic annotation; ISO sequence orthology; ISS sequence or structural similarity; TAS traceable author statement

Genes annotated directly (14):
- Ahi1 (Abelson helper integration site 1): part of, IDA PMID:22179047
- B9d1 (B9 protein domain 1): part of, IDA PMID:21725307; IDA PMID:22179047; IBA
- B9d2 (B9 protein domain 2): part of, IDA PMID:22179047; IBA
- Cc2d2a (coiled-coil and C2 domain containing 2A): part of, IDA PMID:21725307; IDA PMID:22179047
- Cep290 (centrosomal protein 290): part of, IDA PMID:21725307
- Kctd10 (potassium channel tetramerisation domain containing 10): part of, IDA PMID:22179047; TAS PMID:22179047
- Mks1 (MKS transition zone complex subunit 1): part of, IDA PMID:21725307; IDA PMID:22179047; IBA
- Tctn1 (tectonic family member 1): part of, IDA PMID:21725307; IDA PMID:22179047; IBA
- Tctn2 (tectonic family member 2): part of, IDA PMID:21725307; IDA PMID:22179047; IBA
- Tmem107 (transmembrane protein 107): part of, ISS; IBA; IEA; ISO
- Tmem17 (transmembrane protein 17): part of, IDA PMID:22179047
- Tmem216 (transmembrane protein 216): part of, IDA PMID:21725307
- Tmem231 (transmembrane protein 231): part of, IDA PMID:22179047
- Tmem67 (transmembrane protein 67): part of, IDA PMID:21725307; IEA
